Von Willebrand disease type 3
Homo sapiens, Orphanet rare diseases and associated genes

A form of von Willebrand disease (VWD) characterized by a bleeding disorder associated with a total or near-total absence of Willebrand factor (VWF) in the plasma and cellular compartments, also leading to a profound deficiency of plasmatic factor VIII (FVIII). It is the most severe form of VWD.

Identifier: ORPHA:166096
Parent terms: is a Von Willebrand disease

Associated genes (1):
- VWF (von Willebrand factor): disease-causing germline mutation(s), PMID:20301765
